Disease: linear skin defects with multiple congenital anomalies 3
Species: Homo sapiens
Database: Alliance of Genome Resources disease annotations
Description: A linear skin defects with multiple congenital anomalies characterized by linear skin defects, cardiomyopathy, and various other congenital anomalies that has material basis in heterozygous mutation in the NDUFB11 gene on chromosome Xp11.3.
Identifier: DOID:0111876
Synonyms: linear skin defects with cardiomyopathy and other congenital anomalies; LSDMCA3
Parent terms: is a cardiomyopathy; is a X-linked dominant disease; is a MLS syndrome
Evidence codes: IAGP association of genotype and phenotype

Associated genes (1):
- NDUFB11 (NADH:ubiquinone oxidoreductase subunit B11): implicated, IAGP
